GO term: lymphocyte apoptotic process
Species: Canis lupus familiaris
Database: Gene Ontology annotations
Description: Any apoptotic process in a lymphocyte, a leukocyte commonly found in the blood and lymph that has the characteristics of a large nucleus, a neutral staining cytoplasm, and prominent heterochromatin.
Identifier: GO:0070227
Parent terms: is a leukocyte apoptotic process
Child terms with annotated genes: B cell apoptotic process (1); T cell apoptotic process (5)
Aspect: biological process
Evidence codes: IEA electronic annotation

Genes annotated directly (1):
- CASP7 (caspase 7): involved in, IEA

Further genes annotated to more specific terms (6):
GLI3, LMBR1L, SIVA1, NFKBIZ, FASLG, FAS
